porokeratosis 1, Mibelli type
Homo sapiens, GenCC gene-disease validity submissions

Identifier: MONDO:0008290

Genes (1):
- PMVK (phosphomevalonate kinase): moderate (autosomal dominant, Ambry Genetics); strong (autosomal dominant, Labcorp Genetics (formerly Invitae)) PMID:26202976 PMID:27052676; definitive (autosomal dominant, G2P) PMID:30942823; strong (autosomal dominant, PanelApp Australia) PMID:26202976 PMID:36410683
